optic choroid vascular plexus
Danio rerio, ZFIN single-gene phenotypes, by affected structure or process

Is an ocular vasculature that develops adjacent to the pigment epithelium of the eye. The optic choroid vascular plexus develops from the primitive mesencephalic artery. Initially blood enters from the mesencephalic central artery, and the dorsal ciliary vein. The plexus drains via the ophthalmic vein. The plexus supplies blood to the retina.

Identifier: ZFA:0005094
Synonyms: choroid vasculature; CVP
Parent terms: is a anatomical entity; is a mature plexus; is a ocular blood vessel; part of optic choroid
Aspect: zebrafish anatomy

Genes whose perturbation gives this phenotype (8):
- f2r (coagulation factor II thrombin receptor): (hemorrhagic) s843Tg; sd2Tg + MO1-f2r ZDB-PUB-120807-40
- vegfaa (vascular endothelial growth factor Aa): (decreased amount) lri500Tg + MO10-vegfaa ZDB-PUB-170510-23
- sulf2a (sulfatase 2a): (decreased amount) lri500Tg + MO2-sulf2a ZDB-PUB-190821-4
- sema3fa (sema domain, immunoglobulin domain (Ig), short basic domain, secreted, (semaphorin) 3Fa): (increased size) sema3fa<ca304/+>; ci5Tg ZDB-PUB-210218-10; (capillary displaced to retinal outer nuclear layer) sema3fa<ca304/ca304> ZDB-PUB-210218-10; (capillary increased permeability) sema3fa<ca304/ca304> ZDB-PUB-210218-10; 3 more
- npnta (nephronectin a): (decreased amount) lri500Tg + MO2-npnta ZDB-PUB-170510-23
- sulf1 (sulfatase 1): (decreased amount) lri500Tg + MO4-sulf1 ZDB-PUB-190821-4
- sulf2b (sulfatase 2b): (decreased amount) lri500Tg + MO1-sulf2b ZDB-PUB-190821-4
- vhl (von Hippel-Lindau tumor suppressor): (branched) vhl<hu2081/+>; vhl<hu2117/+>; s843Tg ZDB-PUB-100330-19; (malformed) vhl<hu2081/+>; vhl<hu2117/+>; s843Tg ZDB-PUB-100330-19
